Organism: Homo sapiens
Source: Harmonizome dataset GEO Signatures of Differentially Expressed Genes for Diseases
Set type: disease perturbation
Association: gene-disease associations by differential expression of gene following disease perturbation
Measurement: gene expression by microarray

Increased expression (300):
UCP2, CXCL2, PPIE, GJA1, RPL13, RPS10, DNAAF9, RPL8, ADORA2B, PARK7, SOX5, UQCR11, AARSD1, VAMP8, TMCO4, LPAR2, DDR2, SCX, THBS2, PRR12, TGFBR2, COL6A2, EIF3I, CTSZ, TNS1,
CDC26, NME1, FYRD1, C7orf57, CCN2, COL3A1, RCN3, SOCS3, FKBP5, DENND10, TMEM176B, IL1RN, PSMB1, ACO1, RPL13A, GRSF1, KLHL13, METAP1D, SVEP1, COPS4, CCN3, HOPX, IGFBP7, MFHAS1, NDUFS8,
CYP1B1, CRLF1, COL5A2, EPS15L1, ADHFE1, RNF114, STAU1, PRDX1, EEF1B2, PLAGL1, NDUFV3, RPS6, BAG3, TMEM242, SERF2, SPG7, ANAPC7, RPL7A, RGMB, COL1A1, NINJ1, FAM13C, HTRA1, FOXO3, BGN,
H1-2, PLCD1, PEAR1, ZNF469, IGFBP6, ADAMTS5, GIGYF2, FBLN2, PSD3, TPPP3, RFTN2, C1QTNF12, TMEM214, SIM2, RPS2, PFDN1, ERGIC1, FBN1, KDELR3, BRD1, TUBA4A, COL1A2, PEG3, GAS1, SQOR,
TRMO, TCF25, COL6A1, TGFBI, SLC20A1, MECOM, SCRIB, APRT, H2AZ1, OSMR, GFPT1, FGD4, BCOR, FAM114A1, LY6E, GNB4, RFLNB, CTC1, RPS19, KANSL1L, KEL, SLC35D2, WASHC1, NHERF2, UTP25,
UQCRHL, NEURL1, HORMAD1, RPL5, PRKCA, FGF7, PDLIM1, NDUFC1, CPLANE1, WLS, CST3, RPL6, C1QTNF6, DLK1, NME2, PLA2G6, NOP10, PITHD1, TRAF1, MAP1LC3B, AKT1S1, MPP1, ANTXR1, RUNX1T1, MGST2,
SOX4, SLCO2A1, GTF2A2, YIF1A, ARHGEF25, KCNAB2, RPS27L, AKAP8L, MGP, ARHGEF3, NR4A2, ANKRD12, DCN, CCL13, CCL5, LSM6, HSPG2, SCP2, RPL18, STAT3, ITPRIPL2, LTBR, TSACC, SLC25A37, TRAM1,
UBFD1, S100A16, LDLRAP1, WWP2, CTU2, GPN3, TMED2, GSTO1, UNC13C, FLRT3, RPS28, NDUFB6, SH3BP1, GTF3A, S100A6, HINT2, PPP2R1A, ACADS, FABP5, PPIB, CLCC1, IGFBP4, HOXA11, CAV1, LRP5,
DNM2, TMEM37, CTH, RECQL, PIP5K1C, MRPS31, RPL4, LY75, NAGK, FBLN5, IGFBP5, EIF3L, TBC1D16, PITPNM1, LHFPL2, PGM3, COX4I1, PPM1M, FAU, SLC19A3, STAT6, DNPEP, LRBA, WDFY3, SPSB3,
STBD1, TOMM20, RPLP0, NFKB2, ATOX1, MYH10, EIF4E3, TRAPPC2L, GP2, HNF1B, PTX3, FIG4, RPL11, TNFAIP2, ITGB3BP, POU2F1, GLO1, MATN2, AEBP1, FN1, DENR, LOXL1, FKBP7, HOXC5, RNASE4,
AMDHD2, GADD45A, KITLG, FAM3C, MMP2, ROR2, PAX9, FHL2, FNDC3A, TAMALIN, TMED3, ANXA13, RSPO2, MFAP5, PAX8, EIF4E2, DDB2, RTL3, ZNF622, H2AX, MPG, MAGED2, MAU2, SH3BGRL3, WASHC3,
SH3PXD2A, ZNF318, STAP2, TPD52L2, FCGRT, ST3GAL6, SPIRE2, PDGFRL, COL9A3, IGF2BP3, DAP, CREB3, EEF1D, ADM, RPL37A, RPL3, NDUFA7, SNX1, F11R, PLEKHN1, PAPSS2, TSC22D4, GMDS, UBL5, PLAAT3

Decreased expression (300):
ADAMTSL3, RORB, TNNT2, IL1RAP, PSMB3, LGALS1, SOX11, PLXNA2, PHB2, KIAA1217, OPHN1, HLA-A, PGAM1, NOP2, TNFRSF12A, ECE1, PHGDH, RIMS2, TCP1, OSBPL1A, MARK4, SVIL, PRUNE2, MVK, AIF1L,
MGST1, ZNRF3, ARHGAP6, F2RL1, ID1, PLTP, ZNF697, PDZRN3, IL4R, SCN7A, PTGS1, CFL1, EXT1, NOTCH2, ZDHHC6, ZUP1, S100A4, PTGR1, MRPL55, C3orf70, SEMA5B, LHX2, DHX9, PPIA, TINF2,
LXN, G6PD, LAMTOR1, SORBS2, HS6ST2, TENM3, FBXO16, ABCC5, GAPDH, TSPAN15, ARHGAP24, FLNA, DYSF, RPS14, BMPER, POU3F4, BEX3, PSMC1, NDUFA3, HAS2, HECW2, COMTD1, SCRN1, PPM1E, VCAM1,
CLCN5, TUBA1A, ANGPTL4, NDUFA12, ELK1, ABTB3, TMEM171, ODAD3, CIP2A, INTS9, GSTM1, ZBTB7B, SIPA1L1, TRAP1, IDH3A, DCAF5, E2F5, RAB7B, DHRS4, DYNC2H1, TUBB2B, VIPAS39, ATP5MJ, AOPEP, ALDOA,
TFAP2A, LPCAT1, ACAA2, MINK1, RPL26, COMMD9, FHL1, PAK2, FBXO7, KIF22, HTT, SLC22A23, GRAMD1B, JPT1, LYN, FIGNL1, FEZ1, CELF2, CDCA4, COTL1, CDC34, FMC1, CACYBP, ITGA7, ITGA3,
PRSS23, ACTR10, ATXN7L1, CHRNA5, JAM3, SLC2A3, TMCO6, TRMT2A, SLC6A6, TMED10, RAP1GAP2, FDPS, PPARG, EBP, NUF2, PGK1, PTN, ITM2B, ARHGEF11, FTL, TSC22D1, SNRPF, CFAP298, CR1L, SPOCK3,
PTPRK, RANBP1, PKP2, COL7A1, NHERF1, IDI1, SNN, F2R, MFGE8, GPATCH2, SLC38A1, CNST, EGLN2, SEPTIN9, PSMD11, MEIS2, CRYAB, GANC, LTBP1, CX3CL1, CHERP, CHML, PNKP, PARP9, RBBP7,
SPARC, TLR3, INHBB, IARS2, TUFM, CD151, SOX6, DDR1, BOLA3, COCH, PNP, SYTL2, ARMC1, LRCH2, DONSON, AFTPH, PRC1, B3GNT1, FTH1, LHX1, KLF5, ID3, KLHL25, VLDLR, ACTG1,
ETS2, EFTUD2, COL12A1, PLVAP, DCBLD1, IL17RD, TEX261, PROK2, MRPL38, MDH1, ST8SIA2, TPI1, PTAR1, TEAD2, MAPKAPK3, AURKAIP1, CTSD, ANKRD44, TALDO1, SLC1A5, CHMP4C, SLC50A1, PTCHD3, SMPD1, AVPI1,
TPM3, TSPAN7, DGKH, RASSF7, TWIST2, STOM, GPAA1, EPDR1, KSR1, CPXM2, SLC38A7, TSPYL2, NT5C, SALL3, ZNF329, DENND1A, SF3B4, VDR, IVD, LRP2, POLD1, PKIG, DDHD1, HCFC1R1, ZC3H14,
MTUS2, SYT11, TIMP1, HPS5, FBF1, RPN1, MIGA1, HMGCS1, KRTDAP, RGL1, PCYT2, ENO3, NEDD9, CCN4, EFNB2, SLC25A39, PALLD, EHD3, AHR, TPST2, HPCAL1, PRKAR1B, SLC6A9, ATF7IP, LASP1,
KPNA2, RAB27B, SLC4A4, LRRC58, CLHC1, SLC26A6, SENP3, CCDC63, SERPINI1, AQP5, LDHA, PDE4B, CDKL3, BDNF, CDC42BPA, GGH, ATG3, PSMA3, SYNGR1, SDCBP, RGS16, PBX1, NIN, RPL35A, ATOH8

Set: Huntington's Disease_CNS - Brain - Striatum (MMHCC)_GSE3583
Study: GSE3583
Link: http://www.ncbi.nlm.nih.gov/geo/query/acc.cgi?acc=GSE3583
